GO term: EMILIN complex
Species: Canis lupus familiaris
Database: Gene Ontology annotations
Description: The elastin microfibril interface located protein (EMILINs) are glycoprotein complexes of the C1q/TNF superfamily characterized by an N-terminal EMI domain. EMILIN homotrimers assemble to form supramolecular EMILIN structures.
Identifier: GO:1990971
Parent terms: is a protein complex involved in cell-matrix adhesion; is a extracellular protein-containing complex; part of elastic fiber
Aspect: cellular component
Evidence codes: IEA electronic annotation

Genes annotated directly (3):
- EMILIN1 (elastin microfibril interfacer 1): part of, IEA
- EMILIN3 (elastin microfibril interfacer 3): part of, IEA
- EMILIN2 (elastin microfibril interfacer 2): part of, IEA
